Organism: Homo sapiens
Source: MSigDB 2026.2.Hs, GO biological process

Members (14):
- EGLN2 (egl-9 family hypoxia inducible factor 2)
- EGLN3 (egl-9 family hypoxia inducible factor 3)
- JMJD4 (jumonji domain containing 4)
- JMJD6 (jumonji domain containing 6, arginine demethylase and lysine hydroxylase)
- JMJD7 (jumonji domain containing 7)
- OGFOD1 (2-oxoglutarate and iron dependent oxygenase domain containing 1)
- P3H2 (prolyl 3-hydroxylase 2)
- P3H3 (prolyl 3-hydroxylase 3)
- P3H4 (prolyl 3-hydroxylase family member 4 (inactive))
- P4HB (prolyl 4-hydroxylase subunit beta)
- RIOX1 (ribosomal oxygenase 1)
- RIOX2 (ribosomal oxygenase 2)
- VIPAS39 (VPS33B interacting protein, apical-basolateral polarity regulator, spe-39 homolog)
- VPS33B (VPS33B late endosome and lysosome associated)

Gene list: GOBP_PROTEIN_HYDROXYLATION
protein hydroxylation
Exact source: GO:0018126
